GO term: BAT3 complex
Species: Danio rerio
Database: Gene Ontology annotations
Description: A protein complex found in mammals that transfers tail-anchored (TA) proteins from SGTA to GET3 (ASNA1/TRC4) for targeting to the endoplasmic reticulum membrane. Also chaperones polypeptides from the endoplasmic reticulum retrotranslocation machinery to the proteasome, maintaining the solubility of substrates to improve ER-associated protein degradation (ERAD). Consists of BAG6 (BAT3) and its cofactors GET4 (TRC35) and UBL4A.
Identifier: GO:0071818
Synonyms: Bag6 complex; BAG6-UBL4A-TRC35 complex
Parent terms: is a ER membrane insertion complex
Aspect: cellular component
Evidence codes: IBA biological aspect of ancestor; ISS sequence or structural similarity

Genes annotated directly (3):
- bag6l (BCL2 associated athanogene 6, like): part of, ISS; IBA
- get4 (guided entry of tail-anchored proteins factor 4): part of, IBA
- ubl4a (ubiquitin like 4A): part of, ISS; IBA
